Hepatoblastoma
Homo sapiens, Comparative Toxicogenomics Database

Identifier: MESH:D018197

Marker or mechanism genes (4):
- CTNNB1 (catenin beta 1): PMID 21237236
- IGF2 (insulin like growth factor 2): PMID 23958494
- PCNA (proliferating cell nuclear antigen): PMID 11560253
- TGFA (transforming growth factor alpha): PMID 11560253
